MP_ABNORMAL_THORACIC_CAVITY_MORPHOLOGY
Mus musculus, MSigDB 2026.2.Mm, Mammalian Phenotype Ontology

any structural anomaly of the cavity in the vertebrate body enclosed by the ribcage between the diaphragm and the neck, and contains the lungs, heart, thoracic aorta, pulmonary artery and its branches, thymus gland, and the respiratory airway

Exact source: MP:0004733

Members (25):
Acan, Atr, Cacna1s, Ccn2, Ccp110, Cisd2, Creb3l2, Dnah11, Fbn1, Fgf18, Fgfr3, Fgfrl1, Foxh1, Ifng, Itpk1, Lama5, Nckap1l, Nkx2-1, Nkx3-2, Pdgfa, Ptch1, Pthlh, Ripply2, Uncx, Wnt5a
